Organism: Saccharomyces cerevisiae S288C
Source: Saccharomyces Genome Database phenotype annotations

Genes whose perturbation gives this phenotype (37):
- AQR1 (Aqr1p): null, classical genetics PMID:11922628
- AZR1 (azole transporter): null, classical genetics PMID:11113970
- BRR6 (Brr6p): conditional, classical genetics, permissive temperature (30°C) PMID:20016074
- CHD1 (chromatin-remodeling ATPase CHD1): reduction of function, systematic mutation set PMID:34663920
- CRD1 (cardiolipin synthase): null, classical genetics PMID:17702459
- ECM22 (Ecm22p): reduction of function, systematic mutation set PMID:34663920
- ICT1 (lysophosphatidic acid acyltransferase ICT1): null, classical genetics PMID:9717239
- NAP1 (histone chaperone NAP1): reduction of function, systematic mutation set PMID:34663920
- PDR16 (phosphatidylinositol transporter): null, classical genetics PMID:9890948
- PDR3 (drug-responsive transcription factor PDR3): gain of function, classical genetics PMID:35413952
- PDR5 (ATP-binding cassette multidrug transporter PDR5): reduction of function, classical genetics PMID:18356296; reduction of function, classical genetics, YPD PMID:18356296; null, classical genetics PMID:35413952
- PGS1 (CDP-diacylglycerol--glycerol-3-phosphate 3-phosphatidyltransferase): null, classical genetics PMID:17702459
- QDR1 (multidrug transporter): null, classical genetics PMID:11302822
- QDR2 (cation transporter): null, classical genetics PMID:15215105
- RDS2 (gluconeogenesis transcription factor RDS2): null, systematic mutation set PMID:11943786
- RDS3 (U2 snRNP complex subunit RDS3): null, systematic mutation set PMID:11943786
- RIM15 (protein kinase RIM15): reduction of function, systematic mutation set PMID:34663920
- RPB2 (DNA-directed RNA polymerase II core subunit RPB2): reduction of function, systematic mutation set PMID:34663920
- RPC53 (DNA-directed RNA polymerase III subunit C53): reduction of function, systematic mutation set PMID:34663920
- RRD1 (peptidylprolyl isomerase RRD1): null, classical genetics PMID:10660069
- RRI1 (COP9 signalosome catalytic subunit RRI1): null, classical genetics PMID:24164706
- RTT106 (Rtt106p): null, classical genetics PMID:35413952
- SAP155 (Sap155p): null, classical genetics PMID:20608983
- SAT4 (serine/threonine protein kinase SAT4): reduction of function, systematic mutation set PMID:34663920
- SET4 (Set4p): null, classical genetics PMID:29263028
- SIT4 (type 2A-related serine/threonine-protein phosphatase SIT4): null, classical genetics PMID:20608983
- SLK19 (Slk19p): null, classical genetics PMID:11342098
- SLT2 (mitogen-activated serine/threonine-protein kinase SLT2): reduction of function, systematic mutation set PMID:34663920
- SNF12 (Snf12p): null, classical genetics PMID:35413952
- SNF2 (SWI/SNF catalytic subunit SNF2): null, classical genetics PMID:35413952
- SNF5 (Snf5p): null, classical genetics PMID:35413952
- SNF6 (Snf6p): null, classical genetics PMID:35413952
- SWI3 (Swi3p): null, classical genetics PMID:35413952
- TPK1 (cAMP-dependent protein kinase catalytic subunit TPK1): reduction of function, systematic mutation set PMID:34663920
- TPO3 (spermine transporter): null, classical genetics PMID:24576949
- UPC2 (Upc2p): null, systematic mutation set PMID:11943786; reduction of function, systematic mutation set PMID:34663920
- VMA2 (H(+)-transporting V1 sector ATPase subunit B): reduction of function, systematic mutation set PMID:34663920

Phenotype: resistance to chemicals: decreased (ketoconazole)
Parent terms: is a resistance to chemicals: decreased
